Structure: mammary gland duct
Species: Mus musculus
Database: Alliance of Genome Resources curated wild-type expression
Identifier: EMAPA:35538
Parent terms: part of mammary gland
Child terms with annotated genes: mammary duct terminal end bud (8)
Aspect: anatomical structure

Genes expressed here (16):
- Spry1 (sprouty RTK signaling antagonist 1): (TS28, knock-in reporter) PMID:27621461
- Lmo4 (LIM domain only 4): (TS28, knock-in reporter) PMID:15805422; (TS28, immunohistochemistry) PMID:15805422
- Acta2 (actin alpha 2, smooth muscle, aorta): (TS28, immunohistochemistry) PMID:22535521
- Sostdc1 (sclerostin domain containing 1): (TS28, RNA in situ) PMID:22509524
- Krt14 (keratin 14): (TS28, immunohistochemistry) PMID:19937336
- Lamb1 (laminin B1): (TS28, immunohistochemistry) PMID:7898049
- Itga6 (integrin alpha 6): (TS28, immunohistochemistry) PMID:18195351
- Nme1 (NME/NM23 nucleoside diphosphate kinase 1): (TS28, knock-in reporter) PMID:12848338
- Bap1 (Brca1 associated protein 1): (TS28, RNA in situ) PMID:9528852
- Nit1 (nitrilase 1): (TS28, immunohistochemistry) PMID:16864578
- Ccnyl1 (cyclin Y-like 1): (TS28, knock-in reporter) PMID:27203244
- Krt6 (keratin 6): (TS28, immunohistochemistry) PMID:19937336
- Lamb3 (laminin, beta 3): (TS28, immunohistochemistry) PMID:7898049
- Zfp157 (zinc finger protein 157): (TS28, knock-in reporter) PMID:23315963
- Ltbp1 (latent transforming growth factor beta binding protein 1): (TS27, knock-in reporter) PMID:24262428; (TS28, knock-in reporter) PMID:24262428
- Axin2 (axin 2): (TS28, knock-in reporter) PMID:27203244

Further genes annotated to more specific terms (4):
- Akt1 (Akt serine/threonine kinase 1)
- Mapk1 (mitogen-activated protein kinase 1)
- Mki67 (antigen identified by monoclonal antibody Ki 67)
- Mapk3 (mitogen-activated protein kinase 3)
